spinal muscular atrophy, Jokela type
Danio rerio, Alliance of Genome Resources disease annotations

A spinal muscular atrophy that is characterized by adult-onset of muscle cramps and fasciculations affecting the proximal and distal muscles of the upper and lower limbs and that has material basis in heterozygous mutation in the CHCHD10 gene on chromosome 22q11.

Identifier: DOID:0081356
Synonyms: SMAJ
Parent terms: is a autosomal dominant disease; is a spinal muscular atrophy
Evidence codes: IEA electronic annotation

Associated genes (2):
- chchd10 (coiled-coil-helix-coiled-coil-helix domain containing 10): implicated via orthology, IEA based on CHCHD10 (Hsa), Chchd2 (Dme), MIX17 (Sce)
- chchd2 (coiled-coil-helix-coiled-coil-helix domain containing 2): implicated via orthology, IEA based on Chchd2 (Dme), MIX17 (Sce)
